Organism: Homo sapiens
Source: Enrichr library DisGeNET
Set type: genes associated with a disease
Resource: https://www.disgenet.org

Genes (78):
- AGA (aspartylglucosaminidase)
- ALAS2 (5'-aminolevulinate synthase 2)
- ARSA (arylsulfatase A)
- ARSB (arylsulfatase B)
- ARSG (arylsulfatase G)
- ARSK (arylsulfatase family member K)
- ASAH1 (N-acylsphingosine amidohydrolase 1)
- CAV2 (caveolin 2)
- CD34 (CD34 molecule)
- CHIT1 (chitinase 1)
- CLCN6 (Cl-/H+ antiporter 6)
- CLCN7 (Cl-/H+ antiporter 7)
- CLN3 (CLN3 lysosomal/endosomal transmembrane protein, battenin)
- CLN6 (CLN6 transmembrane ER protein)
- CTNS (cystinosin, lysosomal cystine transporter)
- CTSA (cathepsin A)
- CTSB (cathepsin B)
- DNASE1L3 (deoxyribonuclease 1L3)
- ELF3 (E74 like ETS transcription factor 3)
- FIG4 (FIG4 phosphoinositide 5-phosphatase)
- FUT1 (fucosyltransferase 1 (H blood group))
- GAA (alpha glucosidase)
- GAL (galanin and GMAP prepropeptide)
- GALC (galactosylceramidase)
- GALNS (galactosamine (N-acetyl)-6-sulfatase)
- GBA1 (glucosylceramidase beta 1)
- GLA (galactosidase alpha)
- GLB1 (galactosidase beta 1)
- GNPTAB (N-acetylglucosamine-1-phosphate transferase subunits alpha and beta)
- GNPTG (N-acetylglucosamine-1-phosphate transferase subunit gamma)
- GRN (granulin precursor)
- GUSB (glucuronidase beta)
- H19 (H19 imprinted maternally expressed transcript)
- HEXA (hexosaminidase subunit alpha)
- HEXB (hexosaminidase subunit beta)
- HSPA4 (heat shock protein family A (Hsp70) member 4)
- HTT (huntingtin)
- HYAL1 (hyaluronidase 1)
- IDS (iduronate 2-sulfatase)
- IDUA (alpha-L-iduronidase)
- LIPA (lipase A, lysosomal acid type)
- MAN2B1 (mannosidase alpha class 2B member 1)
- MANBA (mannosidase beta)
- MCOLN1 (mucolipin TRP cation channel 1)
- MCOLN2 (mucolipin TRP cation channel 2)
- MCOLN3 (mucolipin TRP cation channel 3)
- MFSD8 (major facilitator superfamily domain containing 8)
- MGAM (maltase-glucoamylase)
- MPEG1 (macrophage expressed 1)
- NAGLU (N-acetyl-alpha-glucosaminidase)
- NEU1 (neuraminidase 1)
- NPC1 (NPC intracellular cholesterol transporter 1)
- NPC2 (NPC intracellular cholesterol transporter 2)
- NUCLEOLIN (nucleolin multifunctional protein)
- OGA (O-GlcNAcase)
- OSTM1 (osteoclastogenesis associated transmembrane protein 1)
- PIK3R4 (phosphoinositide-3-kinase regulatory subunit 4)
- PLP1 (proteolipid protein 1)
- PPT1 (palmitoyl-protein thioesterase 1)
- PPT2 (palmitoyl-protein thioesterase 2)
- PSAP (prosaposin)
- RPS27 (ribosomal protein S27)
- SEMA6A (semaphorin 6A)
- SGCG (sarcoglycan gamma)
- SGSH (N-sulfoglucosamine sulfohydrolase)
- SHH (sonic hedgehog signaling molecule)
- SI (sucrase-isomaltase)
- SLC17A5 (solute carrier family 17 member 5)
- SLC29A3 (solute carrier family 29 member 3)
- SMPD1 (sphingomyelin phosphodiesterase 1)
- SNCA (synuclein alpha)
- SUMF1 (sulfatase modifying factor 1)
- TFEB (transcription factor EB)
- TP53 (tumor protein p53)
- TPP1 (tripeptidyl peptidase 1)
- TTK (TTK protein kinase)
- UCHL1 (ubiquitin C-terminal hydrolase L1)
- VEGFA (vascular endothelial growth factor A)

Gene set: Lysosomal Storage Diseases
